GO term: 2-alkenal reductase (NADPH) activity
Species: Bos taurus
Database: Gene Ontology annotations
Description: Catalysis of the reaction: n-alkanal + NADP+ = alk-2-enal + NADPH + H+.
Identifier: GO:0035798
Synonyms: NADPH:2-alkenal alpha,beta-hydrogenase activity
Parent terms: is a 2-alkenal reductase [NAD(P)H] activity
Aspect: molecular function
Evidence codes: IBA biological aspect of ancestor; IEA electronic annotation; ISS sequence or structural similarity

Genes annotated directly (1):
- PTGR1 (prostaglandin reductase 1): enables, IBA; IEA; ISS
